Organism: Homo sapiens
Source: DisGeNET, curated associations
Class: Disease or Syndrome

Associated genes (7):
- TOR1A (torsin family 1 member A): score 0.31; CTD; 1 papers
- GLRA1 (glycine receptor alpha 1): score 0.30; CTD; 1 papers
- GNAL (G protein subunit alpha L): score 0.30; CTD; 1 papers
- ALDH5A1 (aldehyde dehydrogenase 5 family member A1): score 0.30; CTD; 1 papers
- PRKRA (protein activator of interferon induced protein kinase EIF2AK2): score 0.30; CTD; 1 papers
- KMT2B (lysine methyltransferase 2B): score 0.30; CTD; 0 papers
- THAP1 (THAP domain containing 1): score 0.30; CTD; 1 papers

Disease: Dystonia, Secondary
UMLS: C0752205
